Gene list: spiradenoma
Species: Homo sapiens
Database: Harmonizome dataset DISEASES Text-mining Gene-Disease Association Evidence Scores
Set type: disease
Association: gene-disease associations from automated text-mining of biomedical literature
Measurement: association by text-mining

Genes (23):
- CYLD (CYLD lysine 63 deubiquitinase)
- CLEC2A (C-type lectin domain family 2 member A)
- KRT15 (keratin 15)
- DKK2 (dickkopf Wnt signaling pathway inhibitor 2)
- SGTA (small glutamine rich tetratricopeptide repeat co-chaperone alpha)
- PIP (prolactin induced protein)
- KRT7 (keratin 7)
- AZGP1 (alpha-2-glycoprotein 1, zinc-binding)
- DCD (dermcidin)
- KRT5 (keratin 5)
- AXIN1 (axin 1)
- KRT14 (keratin 14)
- TP53 (tumor protein p53)
- TGFBR1 (transforming growth factor beta receptor 1)
- KITLG (KIT ligand)
- APC (APC regulator of Wnt signaling pathway)
- TGFB2 (transforming growth factor beta 2)
- TGFBR2 (transforming growth factor beta receptor 2)
- TNC (tenascin C)
- NES (nestin)
- PDPN (podoplanin)
- LYZ (lysozyme)
- AKR1B1 (aldo-keto reductase family 1 member B)
